# mitogen-activated protein kinase binding

Organism: Homo sapiens
Source: Harmonizome dataset GO Molecular Function Annotations 2023
Set type: molecular function
Association: gene-molecular function associations from curated gene annotations
Measurement: association by literature curation

Interacting selectively and non-covalently with a mitogen-activated protein kinase. (Gene Ontology, GO_0051019)

Genes (24):
DUSP10, MAPKAPK3, ACE, MAPKAPK5, DIRAS1, PTPRJ, ATF7, GCH1, DUSP16, PPM1D, NBR1, TPR, MAPK14, DUSP1, PRKG2, NFATC1, CDK5RAP3, MAPK7, PRMT1, MICAL2, ABL1, SIRT1, TNIP1, MAPKAPK2

Link: http://amigo.geneontology.org/amigo/term/GO:0051019
